# YBX2 (Y-box binding protein 2)

Organism: Homo sapiens
Source: ChEA3 tissue library, heart
Content: genes co-expressed with the factor in samples of this tissue

Co-expressed genes (300):
GPC2, PRKCG, KMT5C, SYNGR3, PLPPR3, NLRP2, SNRPA, EFNA3, TUBB4A, C16orf96, CLDN6, LMTK3, MATK, FOXH1, JPH3, LSR, KCNN1, LPAR2, CILP2, TRAPPC6A, PIPOX, RCOR2, BIK, GDF1, SBK1,
SULT4A1, FRAT2, ANKRD24, TGIF2, LRRC61, TMEM125, ADD2, EPHA8, CENPVL1, RP11-141O19.1, TMEFF1, PHC1, TRIM28, CARMIL2, PFAS, KCNQ2, CERS1, RPS6KA1, MAD2L2, PCSK4, GTPBP3, SEPHS1, ZNF589, RNF44, LARGE2,
EPHX3, SALL2, PRR36, STX1B, KREMEN2, PIF1, ARHGEF16, PBX4, PHF21B, ECEL1, PRR35, CNIH2, CAMSAP3, GLDC, CDC20, TERT, TEDC2, AC104131.1, RND2, CKMT1A, C2CD4C, CBLC, HAPLN4, CHTF18, P2RX2,
GUCA1A, PKMYT1, GABRQ, SLC8A2, ADGRG5, USH1G, SSC4D, GRIK5, NELFA, KRTCAP3, RTN4R, HMGB3, CYP2S1, KISS1R, LIG1, NIPSNAP1, HTR2C, EEF1A1P17, TCERG1L, DENND1C, N4BP3, DPPA2, DHRS13, DKKL1, TCF3,
NUP210, CARMIL3, MAST1, MAP1S, FBXO46, CRIPTO, EEF1A1P15, FXYD7, VASH2, CA11, FA2H, GPRIN2, KDM2B, AKAP8L, CALB1, NANOGP8, FCHO1, ZDHHC22, PDZD4, KIRREL2, NPM3, GPR143, KDF1, UNG, PSRC1,
LHFPL4, MYCN, FBL, LLGL2, CKMT1B, RP11-296A18.5, UBE2C, KIF21B, CDC42BPG, NUDT10, CLDN3, SLC26A6, TTBK1, CPNE9, RP11-343B5.1, MEIOB, RP11-104D3.2, EPHA1, KIF2C, SPATC1L, EEF1A1P7, CDCA5, RNASEH2A, NANOGP2, RP11-759L5.2,
MAGEA4, FOXA3, WDR18, EHMT2, THOC6, RHOV, DCAF15, ZFP42, DNMT3B, CRB3, SNCB, TMEM132D, POU5F1, PLK1, TTLL12, KIF5A, GYG2, RNPS1, SF3A2, GAL3ST1, ESPNP, CHEK2, KNDC1, FAM220CP, CRIPTO3,
BEX2, CLN8, EEF1A1P24, RP11-240B13.2, DPF1, RBM46, C19orf84, SMARCB1, PODXL2, ZNF581, EMID1, RP11-214N15.5, RPL4P3, MCM7, PLCXD1, GRB7, GAL3ST3, RPS2, NYAP1, SARS2, KIFC1, NLRP7, RPL8, AKR1A1, DRD4,
SELENOV, SYT3, CD24, ARTN, PALM3, PRSS8, ALDOAP1, FNDC11, PAFAH1B3, UBBP1, ENO1, C13orf42, NMU, ETV4, RPSAP28, ARHGEF4, UNC5A, ARHGAP45, FBXO2, PRKCZ, PIM2, B4GALNT4, EFNA2, RP11-389O22.4, ATP4A,
POTEKP, RCC2, CAMKV, JPH4, RASAL1, EEF1A1P27, OGDHL, CRYBG2, BRSK2, TLE6, MAGEA2B, CCDC120, PRXL2B, HESX1, FAAH, FAM120A2P, HSP90AB1, DDX11, ZNF74, UTF1, TSTD1, ALPG, STRN4, TMEM121B, DPEP3,
RAB38, RP11-388B24.4, CRYGEP, TAF6, LHFPL1, PGAM1, ZNF296, FGF4, ENO2, AP1M2, SYN3, KIF26A, RP3-406A7.1, RAD54L, FGF19, MEF2B, HRH3, SNRPB, RP11-516A11.1, CELF5, CTD-2061E19.1, BRSK1, SYT6, SOX8, GAPDHP65,
GDAP1L1, TTLL6, MEGF10, ZNF48, MTA3, KPNA2, RPS23P7, HHLA1, RPL10L, RIMS3, ECEL1P1, RASSF7, RPL17P20, SEMA6A, GARIN5A, RP11-347C18.1, IGLON5, RPS15AP25, CACNA2D2, ZSCAN10, BCL2L12, CRABP1, WDR86, FBXL16, FAM131B
